HOXA7 (Homo sapiens): relations recorded in curated interaction databases

HOXA7 interacts with ANKHD1 (BioGRID) [PMID 33961781]; ANKRD17 (BioGRID) [PMID 33961781]; ANKRD28 (BioGRID) [PMID 33961781]; ATF2 (BIND) [PMID 15546613]; DDX39A (BioGRID) [PMID 32393512]; E2F1 (BIND) [PMID 11799067]; E2F4 (BIND) [PMID 11799067, 15525513, 15782160]; ERBIN (BioGRID) [PMID 33961781]; FBXO7 (BioGRID) [PMID 33961781]; FLI1 (BIND) [PMID 15735734]; GCM1 (BIND) [PMID 15864327]; GMNN (HPRD) [PMID 14973489]; HOXB7 (BioGRID) [PMID 33961781]; JUN (BIND) [PMID 15546613]; JUNB (IntAct/BioGRID) [PMID 21988832]; KMT2A (BIND) [PMID 15960974]; MAN2C1 (BioGRID) [PMID 33961781]; MEIS1 (HPRD) [PMID 9405651]; NAGK (BioGRID) [PMID 33961781]; NPM1 (IntAct/BioGRID) [PMID 21988832]; NUDT12 (BioGRID) [PMID 33961781]; PEX5 (IntAct/BioGRID) [PMID 21988832]; PITRM1 (BioGRID) [PMID 33961781]; POLR2A (BIND) [PMID 15899964]; RARA (BioGRID) [PMID 21988832].
HOXA7 interacts with RBL2 (BIND) [PMID 15525513]; SDCBP (IntAct/BioGRID) [PMID 32296183]; SIM2 (BIND) [PMID 11782478]; SUZ12 (BIND) [PMID 15225548]; TAF1 (BIND) [PMID 15899964]; TRAF2 (BioGRID) [PMID 33961781]; TRIB1 (BioGRID) [PMID 27041596]; UBE2O (BioGRID) [PMID 33961781]; UBR1 (BioGRID) [PMID 33961781]; UBR2 (BioGRID) [PMID 33961781]; ZER1 (BioGRID) [PMID 33961781].